# spliceosomal complex disassembly (GO:0000390)

Organism: Homo sapiens
Source: miEAA, GO Annotations indirect mature

microRNAs (34):
hsa-miR-5705, hsa-miR-548b-3p, hsa-miR-3689a-3p, hsa-miR-16-5p, hsa-miR-183-3p, hsa-miR-92a-3p, hsa-miR-1238-3p, hsa-miR-887-5p, hsa-miR-4452, hsa-miR-6771-5p, hsa-miR-6780a-5p, hsa-miR-374a-3p, hsa-miR-4494, hsa-miR-1273h-5p, hsa-miR-4670-3p, hsa-miR-6788-5p, hsa-miR-331-3p, hsa-miR-3200-5p, hsa-miR-30b-3p, hsa-miR-361-5p, hsa-miR-30c-1-3p, hsa-miR-30c-2-3p, hsa-miR-499b-5p, hsa-miR-513b-5p, hsa-miR-218-5p,
hsa-miR-1180-3p, hsa-miR-3689b-3p, hsa-miR-670-3p, hsa-miR-30c-5p, hsa-miR-425-3p, hsa-miR-935, hsa-miR-30a-5p, hsa-miR-3689c, hsa-miR-6779-5p
